Organism: Homo sapiens
Source: Harmonizome dataset GeneRIF Biological Term Annotations
Set type: biological term
Association: gene-biological term associations from literature-supported statements describing functions of genes
Measurement: association by literature curation

Genes (203):
ABCA3, ACVRL1, ADIPOQ, ADRA1A, ADRA2A, AKT2, ALDH2, ALPL, APOE, APP, AQP2, ASPM, ATXN1, ATXN2, ATXN3, AURKA, BBS1, BBS4, BHLHA9, BLM, BMPR2, BSCL2, C9orf72, CACNA1A, CCL2,
CD36, CENPA, CFH, CFTR, CHST3, CLN3, CNOT3, COL11A1, COL6A3, COMT, CPB2, CTCFL, CTLA4, CYP11B1, CYP11B2, CYP19A1, CYP1B1, CYP4A11, DES, DLK1, DNMT1, DNMT3A, DNMT3B, DOK7, DRD2,
DRD4, DSC2, EFHC2, ELOVL4, ENPP1, F2, F5, FCGR3B, FECH, FGA, FGD1, FGFR1, FHL1, FLG, FMR1, FOXE3, FOXL2, GABRG2, GC, GCK, GDAP1, GFAP, GHRH, GJA8, GJB1,
GJB2, GJB3, GJB6, GNA12, GNAL, GNAS, GNB3, GSTM1, GSTT1, HADH, HAND2, HCN2, HFE, HNF1A, HNF4A, HP, HPRT1, HPSE2, IL10, IL17A, IL18, IL1B, IL6, INHA, ITGA7,
ITGB3, KANK1, KCNE1, KCNQ1, KCNQ2, KCNQ3, KIF21A, KIR2DS3, KIR3DL1, KRT17, LCAT, LDLR, LIN28A, LRRK2, LRSAM1, LTBP2, LY6E, MAP2K2, MARK2, MAT1A, MBL2, MBTPS2, MEF2A, MEG3, MFN2,
MIRLET7A1, MLH1, MMP13, MMP9, MT-ND5, MUTYH, MYH7, MYH7B, MYOC, NFKB1, NOD1, NOD2, NPHS2, NQO1, NR5A1, OCA2, PCDH19, PHLDA2, PHOX2B, PINK1, PKD1, PMS2, PODXL, POLR1H, PRKN,
PRPF31, PRRT2, PRSS1, PSMD9, RB1, RBAK, RET, RGR, RHO, RNASEL, ROR2, RTEL1, RYR1, SALL1, SAMHD1, SCN1A, SDHD, SELE, SELENBP1, SERPINA1, SERPINB2, SFTPC, SLC29A3, SLC30A2, SLC3A1,
SLC40A1, SLC4A11, SLC7A9, SMAD3, SNCA, SOD1, SPAST, STOML2, TBX6, TGFB1, TGFBI, TMC6, TMC8, TNF, TP53, TPM2, TPO, TPSAB1, TPSB2, TTR, TYRP1, UHRF1, VDR, VEGFA, VWF,
WFS1, WNT10B, ZP1

Set: inheritance
